Organism: Mus musculus
Source: Alliance of Genome Resources curated wild-type expression
Aspect: anatomical structure

Genes expressed here (138):
- Ackr3 (atypical chemokine receptor 3): (TS23, RNA in situ) PMID:19386638
- Adamts5 (ADAM metallopeptidase with thrombospondin type 1 motif 5): (TS22, RT-PCR) PMID:18799682
- Akr1b8 (aldo-keto reductase family 1, member B8): (TS21, RT-PCR) PMID:30146317
- Aldh1a3 (aldehyde dehydrogenase family 1, subfamily A3): (TS20, RNA in situ) PMID:35175194
- Aldh1l1 (aldehyde dehydrogenase 1 family, member L1): (TS20, immunohistochemistry) PMID:17111379; (TS22, immunohistochemistry) PMID:17111379
- Arx (aristaless related homeobox): (TS20, RNA in situ) PMID:23307637; (TS23, RNA in situ) PMID:19386638
- Asb4 (ankyrin repeat and SOCS box-containing 4): (TS20, RNA in situ) PMID:35175194
- Ascl1 (achaete-scute family bHLH transcription factor 1): (TS23, RNA in situ) PMID:19386638; (TS20, RNA in situ) PMID:35175194; 2 more
- Bcan (brevican): (TS20, RNA in situ) PMID:35175194
- Bcl11b (B cell leukemia/lymphoma 11B): (TS23, RNA in situ) PMID:19386638
- Boc (BOC cell adhesion associated, oncogene regulated): (TS22, RT-PCR) PMID:18799682
- Calb1 (calbindin 1): (TS21, RT-PCR) PMID:30146317; (TS21, immunohistochemistry) PMID:19074032
- Ccnd1 (cyclin D1): (TS20, immunohistochemistry) PMID:16627858; (TS22, immunohistochemistry) PMID:16627858
- Ccnd2 (cyclin D2): (TS23, RNA in situ) PMID:19386638; (TS21, RT-PCR) PMID:30146317; 2 more
- Cdh4 (cadherin 4): (TS20, immunohistochemistry) PMID:8612964
- Cdh8 (cadherin 8): (TS23, RNA in situ) PMID:19386638
- Cdkn1b (cyclin dependent kinase inhibitor 1B): (TS20, RNA in situ) PMID:23022035
- Cited2 (Cbp/p300-interacting transactivator, with Glu/Asp-rich carboxy-terminal domain, 2): (TS20, RNA in situ) PMID:35175194; (TS22, RNA in situ) PMID:35175194
- Cntnap2 (contactin associated protein-like 2): (TS20, RNA in situ) PMID:35175194
- Cux2 (cut-like homeobox 2): (TS23, RNA in situ) PMID:19386638
- Cxcr4 (C-X-C motif chemokine receptor 4): (TS23, RNA in situ) PMID:19386638
- Dact1 (dishevelled-binding antagonist of beta-catenin 1): (TS23, RNA in situ) PMID:19386638
- Dlk1 (delta like non-canonical Notch ligand 1): (TS20, RNA in situ) PMID:35175194
- Dlx1 (distal-less homeobox 1): (TS22, RNA in situ) PMID:30635555; (TS23, RNA in situ) PMID:19386638
- Dlx2 (distal-less homeobox 2): (TS22, RNA in situ) PMID:30635555; (TS21, RNA in situ) PMID:17804629; 6 more
- Dlx5 (distal-less homeobox 5): (TS21, RT-PCR) PMID:30146317; (TS23, RNA in situ) PMID:19386638
- Dlx6 (distal-less homeobox 6): (TS23, RNA in situ) PMID:19386638; (TS21, RT-PCR) PMID:30146317
- Dlx6os1 (distal-less homeobox 6, opposite strand 1): (TS21, RT-PCR) PMID:30146317; (TS23, RNA in situ) PMID:19386638
- E2f1 (E2F transcription factor 1): (TS20, RNA in situ) PMID:35175194
- Ebf1 (early B cell factor 1): (TS23, RNA in situ) PMID:19386638; (TS20, RNA in situ) PMID:35175194; 1 more
- Ecel1 (endothelin converting enzyme-like 1): (TS22, RNA in situ) PMID:30635555
- Erbb4 (erb-b2 receptor tyrosine kinase 4): (TS23, RNA in situ) PMID:19386638
- Esrrg (estrogen-related receptor gamma): (TS23, RNA in situ) PMID:19386638
- Etv1 (ets variant 1): (TS23, RNA in situ) PMID:19386638
- Fezf1 (Fez family zinc finger 1): (TS23, RNA in situ) PMID:19386638
- Foxp1 (forkhead box P1): (TS23, RNA in situ) PMID:19386638
- Foxp2 (forkhead box P2): (TS23, RNA in situ) PMID:19386638
- Foxp4 (forkhead box P4): (TS23, RNA in situ) PMID:19386638
- Fzd8 (frizzled class receptor 8): (TS22, RT-PCR) PMID:18799682
- Gad1 (glutamate decarboxylase 1): (TS23, RNA in situ) PMID:19386638; (TS21, RT-PCR) PMID:30146317
- Gad2 (glutamic acid decarboxylase 2): (TS20, RNA in situ) PMID:35175194; (TS22, RNA in situ) PMID:35175194; 1 more
- Gadd45g (growth arrest and DNA-damage-inducible 45 gamma): (TS20, RNA in situ) PMID:35175194
- Gbx1 (gastrulation brain homeobox 1): (TS23, RNA in situ) PMID:19386638
- Gbx2 (gastrulation brain homeobox 2): (TS23, RNA in situ) PMID:19386638
- Gli1 (GLI-Kruppel family member GLI1): (TS23, RNA in situ) PMID:19386638
- Gsx1 (GS homeobox 1): (TS23, RNA in situ) PMID:19386638
- Gsx2 (GS homeobox 2): (TS22, RT-PCR) PMID:18799682
- Gucy1a1 (guanylate cyclase 1, soluble, alpha 1): (TS23, RNA in situ) PMID:19386638; (TS20, RNA in situ) PMID:35175194
- Gucy1b1 (guanylate cyclase 1, soluble, beta 1): (TS23, RNA in situ) PMID:24155296; (TS21, RNA in situ) PMID:24155296
- Hes5 (hes family bHLH transcription factor 5): (TS23, RNA in situ) PMID:19386638
- Htr3a (5-hydroxytryptamine (serotonin) receptor 3A): (TS22, RNA in situ) PMID:25409778; (TS21, RT-PCR) PMID:30146317
- Id2 (inhibitor of DNA binding 2): (TS23, RNA in situ) PMID:19386638
- Id4 (inhibitor of DNA binding 4): (TS23, RNA in situ) PMID:19386638; (TS20, RNA in situ) PMID:35175194
- Ikzf1 (IKAROS family zinc finger 1): (TS22, RT-PCR) PMID:18799682; (TS23, RNA in situ) PMID:19386638
- Isl1 (ISL1 transcription factor, LIM/homeodomain): (TS23, RNA in situ) PMID:19386638
- Klf13 (Kruppel-like transcription factor 13): (TS25, immunohistochemistry) PMID:34838304
- Lhx2 (LIM homeobox protein 2): (TS20, RNA in situ) PMID:15295034; (TS23, RNA in situ) PMID:19386638
- Lhx6 (LIM homeobox protein 6): (TS23, RNA in situ) PMID:19386638; (TS20, RNA in situ) PMID:35175194
- Lhx8 (LIM homeobox protein 8): (TS20, RNA in situ) PMID:35175194; (TS23, RNA in situ) PMID:19386638
- Lhx9 (LIM homeobox protein 9): (TS21, RNA in situ) PMID:10756098
- Lmo1 (LIM domain only 1): (TS23, RNA in situ) PMID:19386638
- Lmo3 (LIM domain only 3): (TS23, RNA in situ) PMID:19386638
- Lsm8 (LSM8 homolog, U6 small nuclear RNA associated): (TS21, RT-PCR) PMID:30146317
- Maf (MAF bZIP transcription factor): (TS20, RNA in situ) PMID:35175194
- Mafb (MAF bZIP transcription factor B): (TS23, RNA in situ) PMID:19386638
- Mapt (microtubule-associated protein tau): (TS22, RNA in situ) PMID:35175194
- Mbip (MAP3K12 binding inhibitory protein 1): (TS22, RT-PCR) PMID:18799682; (TS20, RNA in situ) PMID:35175194
- Meis1 (Meis homeobox 1): (TS23, RNA in situ) PMID:19386638
- Meis2 (Meis homeobox 2): (TS23, RNA in situ) PMID:19386638
- Mir124a-1hg (Mir124-1 host gene (non-protein coding)): (TS20, RNA in situ) PMID:35175194; (TS22, RNA in situ) PMID:35175194
- Mt3 (metallothionein 3): (TS20, RNA in situ) PMID:35175194
- Naa20 (N(alpha)-acetyltransferase 20, NatB catalytic subunit): (TS22, immunohistochemistry) PMID:22101279
- Naa25 (N(alpha)-acetyltransferase 25, NatB auxiliary subunit): (TS22, immunohistochemistry) PMID:22101279
- Nkx2-1 (NK2 homeobox 1): (TS23, RT-PCR) PMID:29161354; (TS22, RT-PCR) PMID:18799682; 6 more
- Nkx6-2 (NK6 homeobox 2): (TS23, RT-PCR) PMID:29161354; (TS20, RNA in situ) PMID:35175194
- Nos1 (nitric oxide synthase 1, neuronal): (TS20, immunohistochemistry) PMID:28974418
- Npy (neuropeptide Y): (TS21, RT-PCR) PMID:30146317
- Nr2f1 (nuclear receptor subfamily 2, group F, member 1): (TS23, RNA in situ) PMID:19386638; (TS20, RNA in situ) PMID:35175194
- Nr2f2 (nuclear receptor subfamily 2, group F, member 2): (TS24, immunohistochemistry) PMID:22791192; (TS21, RNA in situ) PMID:19074032; 7 more
- Nrp2 (neuropilin 2): (TS23, RNA in situ) PMID:19386638
- Nxph1 (neurexophilin 1): (TS22, RNA in situ) PMID:30635555; (TS23, RNA in situ) PMID:19386638
- Olig2 (oligodendrocyte transcription factor 2): (TS23, RNA in situ) PMID:19386638
- Otp (orthopedia homeobox): (TS23, RNA in situ) PMID:19386638
- Otx2 (orthodenticle homeobox 2): (TS23, RNA in situ) PMID:19386638
- Pax6 (paired box 6): (TS22, RT-PCR) PMID:18799682; (TS23, RNA in situ) PMID:19386638
- Pbx1 (pre B cell leukemia homeobox 1): (TS23, RNA in situ) PMID:19386638
- Pbx3 (pre B cell leukemia homeobox 3): (TS23, RNA in situ) PMID:19386638
- Peg3 (paternally expressed 3): (TS23, RNA in situ) PMID:19386638
- Podxl (podocalyxin-like): (TS22, RNA in situ) PMID:15661640
- Pou3f1 (POU domain, class 3, transcription factor 1): (TS23, RNA in situ) PMID:19386638
- Pou3f4 (POU domain, class 3, transcription factor 4): (TS23, RNA in situ) PMID:19386638
- Prok2 (prokineticin 2): (TS23, RNA in situ) PMID:19386638
- Prokr1 (prokineticin receptor 1): (TS23, RNA in situ) PMID:19386638
- Prox1 (prospero homeobox 1): (TS23, RNA in situ) PMID:19386638
- Ptprz1 (protein tyrosine phosphatase receptor type Z, polypeptide 1): (TS20, RNA in situ) PMID:35175194; (TS22, RNA in situ) PMID:35175194
- Rapgef5 (Rap guanine nucleotide exchange factor (GEF) 5): (TS20, RNA in situ) PMID:14643017
- Rbm28 (RNA binding motif protein 28): (TS21, RT-PCR) PMID:30146317
- Rbp1 (retinol binding protein 1, cellular): (TS20, RNA in situ) PMID:35175194
- Rmst (rhabdomyosarcoma 2 associated transcript (non-coding RNA)): (TS20, RNA in situ) PMID:35175194
- Robo1 (roundabout guidance receptor 1): (TS20, immunohistochemistry) PMID:19366869
- Robo2 (roundabout guidance receptor 2): (TS23, RNA in situ) PMID:19386638; (TS20, immunohistochemistry) PMID:19366869
- Robo3 (roundabout guidance receptor 3): (TS20, immunohistochemistry) PMID:19366869
- Rorb (RAR-related orphan receptor beta): (TS23, RNA in situ) PMID:19386638
- Rxra (retinoid X receptor alpha): (TS21, RT-PCR) PMID:30146317
- Sall3 (spalt like transcription factor 3): (TS23, RNA in situ) PMID:19386638
- Sema3a (sema domain, immunoglobulin domain (Ig), short basic domain, secreted, (semaphorin) 3A): (TS23, RNA in situ) PMID:19386638
- Sfrp2 (secreted frizzled-related protein 2): (TS22, RNA in situ) PMID:11222670; (TS24, RNA in situ) PMID:11222670
- Shb (src homology 2 domain-containing transforming protein B): (TS23, RNA in situ) PMID:19386638
- Shisa2 (shisa family member 2): (TS20, RNA in situ) PMID:35175194
- Six3 (sine oculis-related homeobox 3): (TS23, RNA in situ) PMID:19386638
- Sowaha (sosondowah ankyrin repeat domain family member A): (TS22, RT-PCR) PMID:18799682
- Sox1 (SRY (sex determining region Y)-box 1): (TS23, RNA in situ) PMID:19386638
- Sox11 (SRY (sex determining region Y)-box 11): (TS23, RNA in situ) PMID:19386638
- Sox4 (SRY (sex determining region Y)-box 4): (TS23, RNA in situ) PMID:19386638
- Sox6 (SRY (sex determining region Y)-box 6): (TS20, RNA in situ) PMID:35175194
- Sp8 (trans-acting transcription factor 8): (TS23, RNA in situ) PMID:19386638; (TS21, immunohistochemistry) PMID:22791192; 4 more
- Sp9 (trans-acting transcription factor 9): (TS23, RNA in situ) PMID:19386638
- Srcin1 (SRC kinase signaling inhibitor 1): (TS23, RT-PCR) PMID:29161354
- Sst (somatostatin): (TS21, RT-PCR) PMID:30146317
- Tbr1 (T-box brain transcription factor 1): (TS20, RNA in situ) PMID:7619531
- Tcf4 (transcription factor 4): (TS20, RNA in situ) PMID:35175194; (TS23, RNA in situ) PMID:19386638
- Thbs1 (thrombospondin 1): (TS23, RNA in situ) PMID:19386638
- Tiam2 (T cell lymphoma invasion and metastasis 2): (TS23, RNA in situ) PMID:19386638
- Tle4 (transducin-like enhancer of split 4): (TS23, RNA in situ) PMID:19386638
- Tmem130 (transmembrane protein 130): (TS22, RNA in situ) PMID:30635555
- Trio (triple functional domain (PTPRF interacting)): (TS22, RNA in situ) PMID:30177526
- Tshz1 (teashirt zinc finger family member 1): (TS23, RNA in situ) PMID:19386638
- Tshz2 (teashirt zinc finger family member 2): (TS23, RNA in situ) PMID:19386638
- Tub (TUB bipartite transcription factor): (TS20, RNA in situ) PMID:9700199
- Umad1 (UMAP1-MVP12 associated (UMA) domain containing 1): (TS21, RT-PCR) PMID:30146317
- Unc5c (unc-5 netrin receptor C): (TS23, RNA in situ) PMID:21862448
- Vax1 (ventral anterior homeobox 1): (TS23, RNA in situ) PMID:19386638
- Wnt7b (WNT family member 7B): (TS20, RNA in situ) PMID:35175194
- Zdhhc2 (zinc finger, DHHC domain containing 2): (TS23, RNA in situ) PMID:21862448
- Zfhx3 (zinc finger homeobox 3): (TS23, RNA in situ) PMID:19386638
- Zfp503 (zinc finger protein 503): (TS20, RNA in situ) PMID:35175194
- Zfp521 (zinc finger protein 521): (TS23, RNA in situ) PMID:19386638
- Zswim5 (zinc finger SWIM-type containing 5): (TS22, RT-PCR) PMID:18799682

Further genes annotated to more specific terms (27):
- Cenpf (centromere protein F)
- Cxcl14 (C-X-C motif chemokine ligand 14)
- Dcx (doublecortin)
- Ednrb (endothelin receptor type B)
- Epop (elongin BC and polycomb repressive complex 2 associated protein)
- Fabp7 (fatty acid binding protein 7, brain)
- Fgfr3 (fibroblast growth factor receptor 3)
- Flrt2 (fibronectin leucine rich transmembrane protein 2)
- Hmga2 (high mobility group AT-hook 2)
- Igfbp5 (insulin-like growth factor binding protein 5)
- Ina (internexin neuronal intermediate filament protein, alpha)
- Mest (mesoderm specific transcript)
- Mpped2 (metallophosphoesterase domain containing 2)
- Nes (nestin)
- Nos2 (nitric oxide synthase 2, inducible)
- Nrarp (Notch-regulated ankyrin repeat protein)
- Pkdcc (protein kinase domain containing, cytoplasmic)
- Prc1 (protein regulator of cytokinesis 1)
- Ptx3 (pentraxin related gene)
- Rprm (reprimo, TP53 dependent G2 arrest mediator candidate)
- Sema3f (sema domain, immunoglobulin domain (Ig), short basic domain, secreted, (semaphorin) 3F)
- Sfrp1 (secreted frizzled-related protein 1)
- Slc1a3 (solute carrier family 1 (glial high affinity glutamate transporter), member 3)
- Sparc (secreted acidic cysteine rich glycoprotein)
- Stmn2 (stathmin-like 2)
- Tubb3 (tubulin, beta 3 class III)
- Ube2c (ubiquitin-conjugating enzyme E2C)

Structure: caudal ganglionic eminence
Identifier: EMAPA:37469
Parent terms: is a ganglionic eminence
Child terms with annotated genes: caudal ganglionic eminence mantle zone (1); caudal ganglionic eminence marginal zone (11); caudal ganglionic eminence subventricular zone (12); caudal ganglionic eminence ventricular zone (24)
